Disease: Charcot-Marie-Tooth disease type 4J
Species: Saccharomyces cerevisiae S288C
Database: Alliance of Genome Resources disease annotations
Description: A Charcot-Marie-Tooth disease type 4 that has material basis in compound heterozygous mutations in the FIG4 gene on chromosome 6q21.
Identifier: DOID:0110184
Synonyms: autosomal recessive Charcot-Marie-Tooth disease type 4J; Charcot-Marie-Tooth disease, demyelinating, type 4J; CMT4J
Parent terms: is a Charcot-Marie-Tooth disease type 4; is a autosomal recessive disease
Evidence codes: IEA electronic annotation; IMP mutant phenotype; ISS sequence or structural similarity

Associated genes (1):
- FIG4 (phosphatidylinositol-3,5-bisphosphate 5-phosphatase): implicated, IMP PMID:17572665; ISS based on FIG4 (Hsa) PMID:17572665 | implicated via orthology, IEA based on FIG4 (Dme), FIG4 (Hsa), Fig4 (Mmu)
